Organism: Rattus norvegicus
Source: Alliance of Genome Resources disease annotations
Evidence codes: IEA electronic annotation

Associated genes (2):
- Gjb3 (gap junction protein, beta 3): implicated via orthology, IEA based on Gjb3 (Mmu)
- Kcnq4 (potassium voltage-gated channel subfamily Q member 4): implicated via orthology, IEA based on KCNQ4 (Hsa)

Disease: autosomal dominant nonsyndromic deafness 2A
An autosomal dominant nonsyndromic deafness that is characterized by high frequency progressive hearing loss and has material basis in mutation in the KCNQ4 gene on chromosome 1p34.2.
Identifier: DOID:0110558
Synonyms: autosomal dominant deafness 2A; AUTOSOMAL DOMINANT NONSYNDROMIC HEARING LOSS 2A; DFNA2A; DFNA 2 nonsyndromic hearing loss; KCNQ4-related condition
Parent terms: is a autosomal dominant nonsyndromic deafness
